Compound: (S)-FLUOXETINE
Species: Homo sapiens
Database: DGIdb

Targets (9):
- ATXN2 (ataxin 2): DTC
- CYP2C19 (cytochrome P450 family 2 subfamily C member 19): DTC
- CYP2D6 (cytochrome P450 family 2 subfamily D member 6 (gene/pseudogene)): DTC
- CYP3A4 (cytochrome P450 family 3 subfamily A member 4): DTC
- GBA1 (glucosylceramidase beta 1): DTC
- KAT2A (lysine acetyltransferase 2A): DTC
- THPO (thrombopoietin): DTC
- TP53 (tumor protein p53): DTC
- TSHR (thyroid stimulating hormone receptor): DTC
